# N6-methyladenosine-containing RNA reader activity

Organism: Mus musculus
Source: Gene Ontology annotations
Aspect: molecular function
Evidence codes: IBA biological aspect of ancestor; IDA direct assay; IEA electronic annotation; IMP mutant phenotype; ISO sequence orthology; ISS sequence or structural similarity

A protein adaptor that recognizes and binds an RNA molecule modified by N6-methyladenosine (m6A), a modification present at internal sites of mRNAs and some non-coding RNAs.

Genes annotated directly (9):
- Fmr1 (fragile X messenger ribonucleoprotein 1): enables, IDA PMID:31340148; IEA; ISO
- Hnrnpc (heterogeneous nuclear ribonucleoprotein C): enables, ISS; ISO
- Prrc2a (proline-rich coiled-coil 2A): enables, IDA PMID:30514900; IDA PMID:36964127
- Prrc2b (proline-rich coiled-coil 2B): enables, IDA PMID:37395402
- Ythdc1 (YTH domain containing 1): enables, ISS; IBA; ISO; IEA
- Ythdc2 (YTH domain containing 2): enables, IDA PMID:28809393; ISS; IEA; ISO
- Ythdf1 (YTH N6-methyladenosine RNA binding protein 1): enables, IDA PMID:30401835; IDA PMID:30728504; IDA PMID:30843071; ISS; 3 more
- Ythdf2 (YTH N6-methyladenosine RNA binding protein 2): enables, IMP PMID:29855337; ISS; IBA; IEA; 1 more
- Ythdf3 (YTH N6-methyladenosine RNA binding protein 3): enables, ISS; IBA; IEA; ISO

Genes annotated directly: enables, ISS; IEA; ISO (5):
Hnrnpa2b1, Igf2bp1, Igf2bp2, Igf2bp3, Rbm33

Identifier: GO:1990247
Parent terms: is a protein-RNA adaptor activity
